Organism: Rattus norvegicus
Source: Gene Ontology annotations
Aspect: molecular function
Evidence codes: IBA biological aspect of ancestor; IEA electronic annotation; ISO sequence orthology; ISS sequence or structural similarity

Genes annotated directly (3):
- Slc25a19l1 (solute carrier family 25 member 19 like 1): enables, IEA; ISO
- Slc44a4 (solute carrier family 44, member 4): enables, ISS; IBA; IEA; ISO
- Slc25a19 (solute carrier family 25 member 19): enables, IBA; IEA; ISO

GO term: thiamine pyrophosphate transmembrane transporter activity
Enables the transfer of thiamine pyrophosphate a substance from one side of a membrane to the other.
Identifier: GO:0090422
Synonyms: thiamine diphosphate transporter activity
Parent terms: is a thiamine transmembrane transporter activity; is a organophosphate ester transmembrane transporter activity; is a quaternary ammonium group transmembrane transporter activity
